Compound: 1-Aminocyclopropanecarboxylic acid
Species: Homo sapiens
Database: DSigDB
Evidence: ChEMBL activity

Targets (1):
- EHMT2 (euchromatic histone lysine methyltransferase 2): Potency 7079.5 nM
